GO term: dendritic spine development
Species: Canis lupus familiaris
Database: Gene Ontology annotations
Description: The process whose specific outcome is the progression of the dendritic spine over time, from its formation to the mature structure. A dendritic spine is a protrusion from a dendrite and a specialized subcellular compartment involved in synaptic transmission.
Identifier: GO:0060996
Parent terms: is a anatomical structure development; part of dendrite development
Child terms with annotated genes: dendritic spine morphogenesis (8)
Aspect: biological process
Evidence codes: IEA electronic annotation

Genes annotated directly: involved in, IEA (6):
- SLC12A5 (solute carrier family 12 member 5)
- SRGAP2 (SLIT-ROBO Rho GTPase activating protein 2)
- CAMK2A (calcium/calmodulin dependent protein kinase II alpha)
- EPHB1 (EPH receptor B1)
- EPHB2 (EPH receptor B2)
- EPHB3 (EPH receptor B3)

Further genes annotated to more specific terms (6):
CDC42, CTNND2, DOCK10, SHANK1, SHANK3, ZNF365
